Anterior presomitic mesoderm(aPSM) cell, Anterior presomitic mesoderm
Homo sapiens, CellMarker 2.0

Papers: In vitro characterization of the human segmentation clock. Nature 2020 (PMID 31915384)
Tissue: Anterior presomitic mesoderm
Condition: normal

Marker genes (2):
- FOXC2 (forkhead box C2): experiment (PMID 31915384)
- MEST (mesoderm specific transcript): experiment (PMID 31915384)
